recessive dystrophic epidermolysis bullosa
Xenopus tropicalis, Alliance of Genome Resources disease annotations

An epidermolysis bullosa dystrophica characterized by recurrent blistering at the level of the sublamina densa beneath the cutaneous basement membrane; it has material basis in homozygous or compound heterozygous mutation in the gene encoding type VII collagen (COL7A1) on chromosome 3p21.

Identifier: DOID:0060642
Synonyms: autosomal recessive dystrophic epidermolysis bullosa generalisata gravis; autosomal recessive dystrophic epidermolysis bullosa, Hallopeau-Siemens type; autosomal recessive epidermolysis bullosa dystrophica inversa; dystrophic epidermolysis bullosa, autosomal recessive; epidermolysis bullosa dystrophica, AR; epidermolysis bullosa dystrophica, autosomal recessive
Parent terms: is a autosomal recessive disease; is a epidermolysis bullosa dystrophica
Evidence codes: IEA electronic annotation

Associated genes (2):
- col7a1 (collagen type VII alpha 1 chain): implicated via orthology, IEA based on Col7a1 (Mmu), Col7a1 (Rno)
- grip1 (glutamate receptor interacting protein 1): implicated via orthology, IEA based on Grip1 (Mmu)
